# positive regulation of autophagy of mitochondrion

Organism: Homo sapiens
Source: miEAA, miRPathDB GO Biological process mature

microRNAs (3):
- hsa-miR-199a-5p
- hsa-miR-17-5p
- hsa-miR-22-3p
